U1 snRNP (GO:0005685)
Caenorhabditis elegans, WormEnrichr library GO Cellular Component AutoRIF

Set type: genes linked to the term through PubMed papers that mention both

Genes (11):
let-756, rnp-2, rnp-3, sart-3, sfa-1, smu-1, smu-2, snrp-27, unc-73, usip-1, wdr-48
